Gene set: Breech Presentation
Species: Homo sapiens
Database: Enrichr library DisGeNET
Set type: genes associated with a disease
Resource: https://www.disgenet.org

Genes (12):
- COL1A1 (collagen type I alpha 1 chain)
- CRTAP (cartilage associated protein)
- PEX1 (peroxisomal biogenesis factor 1)
- ORC1 (origin recognition complex subunit 1)
- OPA1 (OPA1 mitochondrial dynamin like GTPase)
- DHCR7 (7-dehydrocholesterol reductase)
- COL1A2 (collagen type I alpha 2 chain)
- MKS1 (MKS transition zone complex subunit 1)
- SHPK (sedoheptulokinase)
- MYH3 (myosin heavy chain 3)
- GALC (galactosylceramidase)
- SLC26A2 (solute carrier family 26 member 2)
